intracellular protein transmembrane transport (GO:0065002)
Homo sapiens, miEAA, GO Annotations indirect mature

microRNAs (105):
- hsa-let-7b-5p
- hsa-let-7g-5p
- hsa-miR-106a-5p
- hsa-miR-106b-5p
- hsa-miR-124-3p
- hsa-miR-125a-3p
- hsa-miR-125a-5p
- hsa-miR-126-3p
- hsa-miR-1296-5p
- hsa-miR-1306-5p
- hsa-miR-137-3p
- hsa-miR-143-3p
- hsa-miR-148a-5p
- hsa-miR-149-5p
- hsa-miR-150-5p
- hsa-miR-151a-5p
- hsa-miR-151b
- hsa-miR-17-5p
- hsa-miR-184
- hsa-miR-186-3p
- hsa-miR-186-5p
- hsa-miR-203a-3p
- hsa-miR-203b-3p
- hsa-miR-20a-5p
- hsa-miR-20b-5p
- hsa-miR-21-5p
- hsa-miR-212-5p
- hsa-miR-25-3p
- hsa-miR-2861
- hsa-miR-29a-3p
- hsa-miR-29b-3p
- hsa-miR-29c-3p
- hsa-miR-300
- hsa-miR-302a-3p
- hsa-miR-302b-3p
- hsa-miR-302c-3p
- hsa-miR-302d-3p
- hsa-miR-302e
- hsa-miR-31-5p
- hsa-miR-3136-3p
- hsa-miR-3158-3p
- hsa-miR-3180-5p
- hsa-miR-3189-3p
- hsa-miR-335-5p
- hsa-miR-3667-3p
- hsa-miR-3678-5p
- hsa-miR-372-3p
- hsa-miR-373-3p
- hsa-miR-375-3p
- hsa-miR-378a-5p
- hsa-miR-381-3p
- hsa-miR-3934-5p
- hsa-miR-423-3p
- hsa-miR-431-5p
- hsa-miR-4438
- hsa-miR-4480
- hsa-miR-4517
- hsa-miR-4635
- hsa-miR-4680-5p
- hsa-miR-4731-5p
- hsa-miR-4753-5p
- hsa-miR-4755-3p
- hsa-miR-4757-5p
- hsa-miR-5000-5p
- hsa-miR-5006-5p
- hsa-miR-502-5p
- hsa-miR-5089-5p
- hsa-miR-512-3p
- hsa-miR-519d-3p
- hsa-miR-520a-3p
- hsa-miR-520a-5p
- hsa-miR-520b-3p
- hsa-miR-520c-3p
- hsa-miR-520d-3p
- hsa-miR-520e-3p
- hsa-miR-520g-3p
- hsa-miR-520h
- hsa-miR-525-5p
- hsa-miR-526b-3p
- hsa-miR-552-5p
- hsa-miR-5589-5p
- hsa-miR-5683
- hsa-miR-590-3p
- hsa-miR-612
- hsa-miR-619-5p
- hsa-miR-640
- hsa-miR-6504-3p
- hsa-miR-6506-5p
- hsa-miR-6744-3p
- hsa-miR-6768-3p
- hsa-miR-6790-3p
- hsa-miR-6807-5p
- hsa-miR-6821-3p
- hsa-miR-6878-3p
- hsa-miR-6882-5p
- hsa-miR-708-5p
- hsa-miR-7151-3p
- hsa-miR-7155-3p
- hsa-miR-7158-3p
- hsa-miR-744-5p
- hsa-miR-764
- hsa-miR-7845-5p
- hsa-miR-877-3p
- hsa-miR-92b-5p
- hsa-miR-93-5p
